# beta-galactosidase complex

Organism: Escherichia coli K-12
Source: Gene Ontology annotations
Aspect: cellular component
Evidence codes: IBA biological aspect of ancestor; IDA direct assay; IEA electronic annotation

A protein complex that possesses beta-galactosidase activity, i.e. catalyzes the hydrolysis of terminal non-reducing beta-D-galactose residues in beta-D-galactosides. In E. coli, the complex is a homotetramer; dimeric and hexameric beta-galactosidase complexes have been observed in other species.

Genes annotated directly (2):
- lacZ (beta-galactosidase): part of, IDA PMID:14304855; IDA PMID:8008071; IEA; IBA
- ebgA (evolved beta-D-galactosidase subunit alpha): part of, IEA; IBA

Identifier: GO:0009341
Parent terms: is a catalytic complex
